Organism: Homo sapiens
Source: Gene Ontology annotations
Aspect: cellular component
Evidence codes: IEA electronic annotation; ISS sequence or structural similarity

Genes annotated directly (3):
- CFAP100 (cilia and flagella associated protein 100): located in, ISS
- CFAP73 (cilia and flagella associated protein 73): located in, ISS
- DRC3 (dynein regulatory complex subunit 3): located in, IEA

Further genes annotated to more specific terms (47):
CFAP107, CFAP126, CFAP141, CFAP144, CFAP161, CFAP20, CFAP206, CFAP210, CFAP276, CFAP45, CFAP52, CFAP53, CFAP68, CFAP77, CFAP90, CFAP95, CIMIP2A, CIMIP2C, DUSP21, EFCAB6, EFHB, EFHC1, EFHC2, ENKUR, MNS1,
NME7, PACRG, PIERCE1, PIERCE2, RIBC1, RIBC2, SAXO4, SPACA9, SPAG8, SPMIP10, SPMIP11, SPMIP6, SPMIP8, SPMIP9, TEKT1, TEKT2, TEKT3, TEKT4, TEKT5, TEKTIP1, TEKTL1, TSSK6

GO term: axonemal doublet microtubule
A cellular anatomical entity that is part of an axoneme consisting of a doublet microtubule.
Identifier: GO:0097545
Synonyms: axonemal outer doublet; axoneme outer doublet
Parent terms: is a cellular anatomical structure; part of axoneme
Child terms with annotated genes: A axonemal microtubule (45); axonemal microtubule doublet inner sheath (46)
